Relations of Homo sapiens PVRIG in curated interaction databases, through Pathway Commons

PVRIG interacts with ANKRD46 (IntAct/BioGRID) [PMID 28514442, 33961781]; ARFGEF1 (IntAct/BioGRID) [PMID 26186194, 28514442, 33961781]; ATP1A3 (BioGRID) [PMID 33961781]; CFTR (IntAct) [PMID 35156780]; CLSTN1 (IntAct/BioGRID) [PMID 26186194, 28514442, 33961781]; CLTCL1 (IntAct/BioGRID) [PMID 26186194, 28514442, 33961781]; FRAS1 (BioGRID) [PMID 26186194]; ITFG1 (BioGRID) [PMID 33961781]; LCLAT1 (BioGRID) [PMID 26186194]; LRIG3 (BioGRID) [PMID 26186194]; OLFM4 (IntAct/BioGRID) [PMID 32296183]; PLXNB2 (BioGRID) [PMID 26186194]; SEC11A (BioGRID) [PMID 33961781]; SLC39A11 (IntAct/BioGRID) [PMID 26186194, 28514442, 33961781]; SPCS1 (BioGRID) [PMID 26186194, 33961781]; SPCS2 (IntAct/BioGRID) [PMID 26186194, 28514442, 33961781]; SUPT6H (IntAct/BioGRID) [PMID 26186194, 28514442, 33961781]; TTC17 (IntAct/BioGRID) [PMID 26186194, 28514442, 33961781]; TUBB8 (IntAct/BioGRID) [PMID 26186194, 28514442, 33961781].